GO term: enteric nervous system development
Species: Gallus gallus
Database: Gene Ontology annotations
Description: The process whose specific outcome is the progression of the enteric nervous system over time, from its formation to the mature structure. The enteric nervous system is composed of two ganglionated neural plexuses in the gut wall which form one of the three major divisions of the autonomic nervous system. The enteric nervous system innervates the gastrointestinal tract, the pancreas, and the gallbladder. It contains sensory neurons, interneurons, and motor neurons. Thus the circuitry can autonomously sense the tension and the chemical environment in the gut and regulate blood vessel tone, motility, secretions, and fluid transport. The system is itself governed by the central nervous system and receives both parasympathetic and sympathetic innervation.
Identifier: GO:0048484
Parent terms: is a system development; is a animal gross anatomical part developmental process; part of autonomic nervous system development
Aspect: biological process
Evidence codes: IBA biological aspect of ancestor; IEA electronic annotation; ISS sequence or structural similarity

Genes annotated directly (4):
- PHACTR4 (phosphatase and actin regulator 4): involved in, IEA; ISS
- PHOX2B (paired like homeobox 2b): involved in, IBA; IEA
- SOX10 (SRY-box 10): involved in, IBA
- SOX8 (SRY-box 8): involved in, IBA; IEA

Genes annotated directly: involved in, IEA (7):
- EDNRA (endothelin receptor type A)
- EDNRB (endothelin receptor type B)
- EDNRB2 (endothelin receptor B subtype 2)
- FN1 (fibronectin 1)
- GDNF (glial cell derived neurotrophic factor)
- GFAP (glial fibrillary acidic protein)
- SLC6A4 (solute carrier family 6 member 4)
